# guanine metabolic process

Organism: Mus musculus
Source: Gene Ontology annotations
Aspect: biological process
Evidence codes: ISO sequence orthology

The chemical reactions and pathways involving guanine, 2-amino-6-hydroxypurine, a purine that is one of the five main bases found in nucleic acids and a component of a number of phosphorylated guanosine derivatives whose metabolic or regulatory functions are important.

Genes annotated directly (1):
- Kdm1a (lysine (K)-specific demethylase 1A): involved in, ISO

Further genes annotated to more specific terms (6):
Gda, Hprt1, Uox, Urad, Urah, Xdh

Identifier: GO:0046098
Synonyms: guanine metabolism
Parent terms: is a purine nucleobase metabolic process
Child terms with annotated genes: guanine catabolic process (5); guanine biosynthetic process (1)
